Relations of Homo sapiens STN1 in curated interaction databases, through Pathway Commons

STN1 interacts with ACD (IntAct) [PMID 19648609]; ACTR3C (IntAct/BioGRID) [PMID 26186194, 28514442, 33961781]; AIRIM (IntAct/BioGRID) [PMID 32296183]; ALPK2 (BioGRID) [PMID 33961781]; APBA3 (BioGRID) [PMID 33961781]; APP (BioGRID) [PMID 21832049]; BCKDK (BioGRID) [PMID 35831314]; BRCA1 (IntAct/BioGRID) [PMID 29656893]; BRD7 (BioGRID) [PMID 30940648]; BSND (BioGRID) [PMID 33961781]; C14orf119 (IntAct/BioGRID) [PMID 32296183]; CACNG5 (IntAct/BioGRID) [PMID 28514442, 33961781]; CCDC9 (BioGRID) [PMID 33961781]; CD6 (BioGRID) [PMID 33961781]; CDC34 (BioGRID) [PMID 33961781]; CDK3 (BioGRID) [PMID 32296183]; CNPY2 (IntAct/BioGRID) [PMID 28514442, 33961781]; CTC1 (IntAct/DIP/BioGRID) [PMID 19854130, 22763445, 26186194, 28514442, 33961781]; EIF1AD (BioGRID) [PMID 33961781]; EPDR1 (BioGRID) [PMID 33961781]; FAM120B (BioGRID) [PMID 33961781]; FAM136A (IntAct/BioGRID) [PMID 26186194, 28514442, 33961781]; FAXC (BioGRID) [PMID 33961781]; GMNN (IntAct/BioGRID) [PMID 28514442, 33961781]; GOLGA2 (IntAct/BioGRID) [PMID 27107012].
STN1 interacts with GRN (IntAct/BioGRID) [PMID 26186194, 28514442]; HNF1A (BIND) [PMID 14988562]; HNRNPF (IntAct/BioGRID) [PMID 28514442]; HTT (IntAct) [PMID 32814053]; KCTD17 (BioGRID) [PMID 33961781]; KIF3A (IntAct/BioGRID) [PMID 26186194, 28514442, 33961781]; LDAF1 (BioGRID) [PMID 33961781]; LDLRAD1 (BioGRID) [PMID 33961781]; LDLRAP1 (IntAct/BioGRID) [PMID 25416956, 25910212, 26186194, 28514442, 32296183, 33961781]; LGALS14 (IntAct) [PMID 32296183]; LRRK2 (IntAct/BioGRID) [PMID 29513927]; LRWD1 (IntAct/BioGRID) [PMID 26186194, 28514442, 33961781]; LTBP2 (BioGRID) [PMID 33961781]; MED1 (BioGRID) [PMID 20133760]; MED12 (BioGRID) [PMID 20133760]; MED13 (BioGRID) [PMID 20133760]; MED14 (BioGRID) [PMID 20133760]; MED16 (BioGRID) [PMID 20133760]; MED17 (BioGRID) [PMID 20133760]; MED23 (BioGRID) [PMID 20133760]; MED24 (BioGRID) [PMID 20133760]; MED25 (BioGRID) [PMID 20133760]; MED27 (BioGRID) [PMID 20133760]; MED29 (BioGRID) [PMID 20133760]; MED30 (BioGRID) [PMID 20133760].
STN1 interacts with MED4 (BioGRID) [PMID 20133760]; MED6 (BioGRID) [PMID 20133760]; MED8 (BioGRID) [PMID 20133760]; MED9 (BioGRID) [PMID 20133760]; MFHAS1 (IntAct/BioGRID) [PMID 29513927]; MKRN3 (IntAct/BioGRID) [PMID 32296183]; MTMR3 (BioGRID) [PMID 33961781]; MVP (BioGRID) [PMID 24722188]; NSMCE1 (IntAct/BioGRID) [PMID 26186194, 28514442, 33961781]; NSMCE3 (IntAct/BioGRID) [PMID 26186194, 28514442, 33961781]; NTAQ1 (IntAct/BioGRID) [PMID 32296183]; OGA (IntAct/BioGRID) [PMID 26186194, 28514442, 33961781]; ORC2 (IntAct/BioGRID) [PMID 26186194, 28514442, 33961781]; ORC3 (IntAct/BioGRID) [PMID 26186194, 28514442, 33961781]; PNMA2 (BioGRID) [PMID 33961781]; POLA1 (BioGRID) [PMID 26186194, 33961781]; POLA2 (IntAct/BioGRID) [PMID 28514442, 33961781]; POLR2A (BioGRID) [PMID 20133760]; POT1 (IntAct/DIP) [PMID 22763445]; PRICKLE4 (BioGRID) [PMID 33961781]; PRIM1 (IntAct/BioGRID) [PMID 26186194, 28514442]; PRIM2 (BioGRID) [PMID 26186194]; RBCK1 (HPRD) [PMID 16189514]; RCOR1 (BioGRID) [PMID 20133760]; RCOR3 (IntAct/BioGRID) [PMID 32296183].
STN1 interacts with SHLD1 (BioGRID) [PMID 30022158]; SMC5 (IntAct/BioGRID) [PMID 26186194, 28514442, 33961781]; SMC6 (IntAct/BioGRID) [PMID 26186194, 28514442, 33961781]; SMCO3 (IntAct/BioGRID) [PMID 26186194, 28514442, 33961781]; SPECC1L (IntAct/BioGRID) [PMID 26186194, 28514442, 33961781]; SUOX (IntAct) [PMID 32296183]; TCHP (IntAct) [PMID 32296183]; TEN1 (IntAct/DIP/BioGRID) [PMID 19854130, 22763445, 26186194, 28514442, 32296183, 33961781]; TERF1 (IntAct) [PMID 19854130]; TERF2 (IntAct) [PMID 19648609]; TERF2IP (IntAct) [PMID 19648609]; TFAP4 (IntAct/BioGRID) [PMID 28514442, 33961781]; TOLLIP (IntAct/BioGRID) [PMID 32296183]; TP53BP1 (IntAct/BioGRID) [PMID 29656893]; TPP1 (IntAct/DIP/BioGRID) [PMID 22763445, 25172512]; TRIM52 (BioGRID) [PMID 33961781]; TRIML2 (IntAct/BioGRID) [PMID 32296183]; TUBGCP4 (BioGRID) [PMID 16189514]; TXN2 (IntAct/BioGRID) [PMID 32296183]; UBE2R2 (BioGRID) [PMID 33961781]; USP15 (IntAct/BioGRID) [PMID 26186194, 28514442, 33961781]; USP33 (IntAct/BioGRID) [PMID 26186194, 28514442, 33961781]; USP4 (IntAct/BioGRID) [PMID 26186194, 28514442, 33961781]; USP47 (IntAct/BioGRID) [PMID 26186194, 28514442, 33961781]; VWC2L (BioGRID) [PMID 33961781].
STN1 interacts with XPO1 (BioGRID) [PMID 26673895]; ZDHHC17 (IntAct/BioGRID) [PMID 24705354]; ZNF467 (BioGRID) [PMID 33961781].
STN1 is in a complex with CTC1 (IntAct/CORUM) [PMID 14681455, 19854130]; TEN1 (IntAct/CORUM) [PMID 14681455, 19854130].